iii
Homo sapiens, Harmonizome dataset GeneRIF Biological Term Annotations

Set type: biological term
Association: gene-biological term associations from literature-supported statements describing functions of genes
Measurement: association by literature curation

Genes (607):
DIO3, CDH1, CALM3, TP53, MTHFR, FUT6, PROX1, PTP4A3, COL2A1, CFTR, NEIL1, ACTB, POLR3E, CAMP, ANGPT2, P3H1, ID1, NOS2, ELN, KL, SELENBP1, NFKB1, SCG3, BRF1, RASSF1,
BAX, PI4KA, FN1, CUL4B, SIRT1, IFN1@, MUC1, FLNB, PADI3, RELA, BCL2L12, IL1RN, PCOLCE, APAF1, PTCD3, RHO, COL6A1, UQCRQ, ALB, RB1, HSCB, CXCR4, IL6, CACNA1C, IL13,
SNCA, DRD4, NRG1, MTOR, NCOR1, TYRP1, MIR19A, POU1F1, SIRT5, ITGA2, ITGB1, CYP19A1, PTK2B, MAPK9, MT-CO3, RNASE4, ABCB4, STK26, EMP3, MMP20, PDCD1, SCN5A, UQCRB, IL1B, IFNL3,
CRYAA, XPC, CXCL10, LAPTM4B, B4GALT3, CLCNKB, AR, POLL, RGS2, SCG2, IDH2, DUSP1, KITLG, KCNJ5, DEDD, MUTYH, PIK3CA, ACTA2, CEBPB, FGA, ADRB3, MMUT, FGF7, VSNL1, HSPA4,
WNT11, PTGIS, MGAT5, MAS1L, AKT1, DNMT1, CIITA, TWIST2, CSF1R, LIG4, TGFBI, GALE, JUN, SPP1, ELANE, KYAT3, PRKCA, ACAN, ST3GAL3, EZH2, POLR3B, HGF, TNF, PGC, TIMELESS,
MET, XRCC6, PRDX3, FGF23, PTTG1, DNMT3A, FASLG, CCND1, HGSNAT, ATP5IF1, IGF1R, IRF3, DYNC2I2, COL4A1, NAGA, PARP1, MIR18A, MIR205, PLA2G3, PAX2, GTF3C2, ELK1, PPP1R1B, NOTCH1, PTEN,
TGFBR3, IL33R, IFIT5, MC4R, TNFRSF1B, CHGA, PLAUR, ESR2, FXN, CPOX, MTMR2, NOTCH3, FANCA, TLR9, AGPAT1, COL1A2, RCOR1, HTR1A, KDR, SMN1, TRAF3, BDP1, CCN2, GP6, DNASE1,
CXADR, IL23A, PLEKHG4, TTN, TIMP1, CXCL8, MTMR3, CA3, FAAH, BDNF, CATSPERZ, CREB1, MRGPRX2, CASR, SERPINB5, PPARGC1A, IL24, MIR200A, TYMP, RAC2, UQCR10, PI4KB, HABP2, CA4, GNG2,
ADCY3, ITPR3, MB, CAPG, ATF1, AKR1C2, ENO1, LGALS1, FKBP14, DNAJB11, NCAM1, BECN2, ADH4, CDKN2A, FOXO1, IFNLR1, REG3A, DICER1, OGG1, COL1A1, PREP, OPRD1, PRDM1, GP1BA, MAPK14,
PRG2, MAS1, GH1, PRDX6, MT-CYB, NCF4, APBA2, CYP2D6, MPO, CASP9, NRAS, RIGI, COL5A1, BRCA2, UROS, KDM1A, LPL, HMOX1, CRP, ITGA2B, ARF6, COL7A1, ANG, LMX1A, CD36,
PDGFRB, SCN2A, NPY4R, MLH1, CD163, SMN2, EIF3I, TNFSF8, DNAJC24, ABCC10, DSPP, MMP9, F7, RBP4, CACNA1A, PDCD10, SQLE, SERPINA3, DROSHA, CASP8, FLT1, CRYAB, TLR2, NFE2L2, CKS2,
SIRT2, BRCA1, NSD2, ADGRG1, REG3G, BID, FGF2, FBXL12, MMP13, GLI1, SURF1, POLR2B, CTLA4, LIG1, MIR342, RHOA, IFNL2, PIK3CG, STUB1, CRCP, FERMT3, ENAM, CRTAC1, ABCB1, ESR1,
TMPRSS6, ERCC2, LEPR, PEBP1, APOC3, ADAM18, KRT18, HS3ST2, PLK1, NRXN3, CPB2, HLA-E, PTPRO, RAC1, TGFB1, TXNRD2, UQCC2, HK3, MIR200C, IFNL1, ROCK1, CYP17A1, CA9, SLC6A11, POLB,
POLR3H, MIR200B, MKI67, CACNA1E, F12, IGF1, F3, EP300, KLF6, LCT, DNM1L, VTN, DMBT1, ESRRA, SMAD7, COMP, IL4, NAIP, F10, GFI1B, APEX1, TMEM70, SLC6A3, TOP3A, FGFR1,
ITPR1, PON2, CD247, TGFBR2, MDM2, MAPK8, ADAMTS4, PTGS2, FUS, TP63, IFNG, PLA2G4A, FAS, PON3, TRPV6, IL16, CRYBA1, GTF3C1, MMP3, GEMIN2, CLDN1, ERBB4, FLT3, LEP, UPK3A,
ADIPOQ, CD14, HIC1, CLU, LMNA, MIR29A, KEAP1, HOGA1, HSD17B4, CAMK1, CD44, VWF, UROD, NES, CCNA2, STK24, IL5, ATM, VDR, EGFR, KRAS, CHRM3, IL10, BIRC5, MAP4K2,
TNXB, VEGFA, IL18, TSTD1, CACNA1H, DR1, SLC6A4, DGCR8, LAMA2, IL2RB, ITGA5, CLRN1, CCL5, CA2, SBF2, CCS, CTCF, ING4, PRDX2, RPS6KB1, INS, IL2, ST6GALNAC3, CHGB, UNC13D,
GFAP, PLAU, HLA-DQA1, PIK3C3, GSTP1, ERBB3, STK25, NKX2-1, ERBB2, FGG, ST3GAL4, TERT, ST8SIA3, GHSR, DCC, BRF2, ATG14, MAF1, FCGRT, XRCC1, COL14A1, DPP3, TTR, NTRK2, VCAM1,
APOE, CDKN2B, APRG1, PDHX, IDH1, LAIR1, ROCK2, NPPB, TAF1A, KIF23, IGH, OPA3, ATF2, MT-ND4, G6PD, PLA2G12A, TNC, TGFBR1, MCAM, WIF1, ST8SIA4, TCL1A, S100A3, UCN, GNB1,
BCS1L, CDKN1B, AGL, TOP3B, MIR155, GAS1, PRAME, ADH5, DCN, ERCC1, ACE, TBP, SERPINC1, UVRAG, AURKA, ANPEP, MMP21, ITGB4, UPK2, CDKN1C, VIM, NEIL2, SLC6A13, APEX2, COL3A1,
SV2C, GNPTG, SMYD3, MYO3A, RPH3A, FOXO3, CRX, ARL2BP, BMP4, AQP9, EDN1, MAPK1, UQCC1, MTM1, COMT, DUSP6, CCK, HSF1, RUNX1T1, HIF1A, CRTAP, MIA, SYN3, C4B, CCND2,
ETS2, NANS, CYP24A1, DRD2, CCL2, PROS1, TOP1, IFNA2, DYNC2H1, KIT, ICAM1, KCNH2, MAPK3, PLS3, TUBB1, F5, MMP12, THBS1, LGALS3, RACGAP1, MRGPRD, BCL2, CD40LG, APOA5, ITGB2,
SOD2, CYP11B2, MMP1, CHRNA5, STAT1, ZEB1, FTO, SERPINE1, MUC12, PER2, MYC, S100B, LAIR2, CAV1, PRDX1, OGFR, GJA1, ITGA1, MIR21, EPAS1, AGT, TNFRSF10A, LIPC, CUL3, MAGEA3,
TUBB3, TRPC3, LIG3, BRAF, BECN1, GNPTAB, B3GAT1, NTHL1, PROC, POLR3A, IFNB1, PER1, ITGB3, MGAT3, UTS2R, SOST, IFNA1, MPZ, KLF2, PTK2, PCSK1, TFPI2, HSPB1, BAD, PRMT7,
ENPEP, ALDH1A1, GAB1, CSNK2A1, TRADD, NANOG, TKTL1
